# embryonic/larval subperineurial glial cell

Organism: Drosophila melanogaster
Source: FlyBase phenotype annotations (phenotypic class, or the anatomical structure affected)

Any glial cell (FBbt:00005144) that is part of some larval nervous system (FBbt:00001911) and is part of some subperineurial glial sheath (FBbt:00007091).

Genes whose perturbation gives this phenotype (1):
- Pka-C1 (Protein kinase, cAMP-dependent, catalytic subunit 1): Pka-C1<H2> (embryonic stage) PMID:34382936

Further genes annotated to more specific terms (8):
- abd-A (abdominal A)
- mir-285 (mir-285 stem loop)
- mam (mastermind)
- spin (spinster)
- Ubx (Ultrabithorax)
- hkb (huckebein)
- numb (numb)
- N (Notch)

Identifier: FBbt:00058255
Parent terms: is a subperineurial glial cell; is a larval surface glial cell
Child terms with annotated genes: embryonic/larval CNS subperineurial glial cell (7); embryonic/larval PNS subperineurial glial cell (1)
